Organism: Homo sapiens
Source: Enrichr library Rare Diseases AutoRIF Gene Lists
Set type: genes associated with a disease
Resource: https://amp.pharm.mssm.edu/geneshot/

Genes (45):
ADO AGO2 APP BLM BOLL C6 C7 CAPS CD4 CEACAM5 CFI CHIA CLPS COIL CPE DDT DROSHA EIF4E FST FURIN HP IFNAR2 KIT KY LBP
MAG MAK MBP MYC PALM PDF POLH POMC PRKN PRNT PRY REN SACS SAG SARS1 SP2 SP4 STAT2 TF TNF

Gene set: Western equine encephalitis
